Regulator: Papolg (poly(A) polymerase gamma)
Species: Mus musculus
Database: RegNetwork

Targets (5):
- Fip1l1 (factor interacting with PAPOLA and CPSF1)
- Cpsf1 (cleavage and polyadenylation specific factor 1)
- Pabpn1 (poly(A) binding protein, nuclear 1)
- Pabpn1l (poly(A)binding protein nuclear 1-like)
- Nudt21 (nudix hydrolase 21)
